# deaminase activity

Organism: Bos taurus
Source: Gene Ontology annotations
Aspect: molecular function
Evidence codes: IBA biological aspect of ancestor; IEA electronic annotation

Catalysis of the removal of an amino group from a substrate, producing a substituted or nonsubstituted ammonia (NH4+/NH2R).

Genes annotated directly (1):
- RIDA (reactive intermediate imine deaminase A homolog): enables, IBA

Genes annotated directly: enables, IEA (6):
ADA, ADA2, AMPD1, AMPD2, AMPD3, MAPDA

Further genes annotated to more specific terms (20):
- ADAD1 (adenosine deaminase domain containing 1)
- ADAD2 (adenosine deaminase domain containing 2)
- ADAR (adenosine deaminase RNA specific)
- ADARB1 (adenosine deaminase RNA specific B1)
- ADARB2 (adenosine deaminase RNA specific B2 (inactive))
- ADAT1 (adenosine deaminase tRNA specific 1)
- ADAT2 (adenosine deaminase tRNA specific 2)
- AICDA (activation induced cytidine deaminase)
- APOBEC1 (apolipoprotein B mRNA editing enzyme catalytic subunit 1)
- APOBEC2 (apolipoprotein B mRNA editing enzyme catalytic subunit 2)
- APOBEC3H (apolipoprotein B mRNA editing enzyme catalytic subunit 3H)
- APOBEC3Z1 (apolipoprotein B mRNA editing enzyme, catalytic polypeptide-like 3A)
- CDA (cytidine deaminase)
- CDADC1 (cytidine and dCMP deaminase domain containing 1)
- DCTD (dCMP deaminase)
- GDA (guanine deaminase)
- GNPDA1 (glucosamine-6-phosphate deaminase 1)
- GNPDA2 (glucosamine-6-phosphate deaminase 2)
- LACC1 (laccase domain containing 1)
- ZBP1 (Z-DNA binding protein 1)

Identifier: GO:0019239
Parent terms: is a hydrolase activity, acting on carbon-nitrogen (but not peptide) bonds
Child terms with annotated genes: double-stranded RNA adenosine deaminase activity (4); adenosine deaminase activity (11); cytidine deaminase activity (7); dCMP deaminase activity (2); glucosamine-6-phosphate deaminase activity (2); dCTP deaminase activity (1); guanine deaminase activity (1); 2'-deoxyadenosine deaminase activity (1); adenosine-phosphate deaminase activity (3); N6-methyl-AMP deaminase activity (1); 2-iminobutanoate/2-iminopropanoate deaminase activity (1)
